Organism: Caenorhabditis elegans
Source: WormEnrichr library GO Biological Process AutoRIF Predicted zscore
Set type: genes predicted for the term from their co-expression with genes already linked to it

Genes (200):
sumv-1, F41H10.3, plx-1, cyld-1, W04A8.6, skn-1, gyf-1, mrp-4, gld-4, tsct-2, hex-3, tsg-101, unc-71, ttc-7, T05H10.1, num-1, pipp-4P, M106.2, snx-13, cbp-1, znf-236, Y17G7B.21, rskn-1, par-3, puf-5,
pitr-1, mtm-10, Y56A3A.2, nhl-2, npp-7, maco-1, tbc-20, Y55B1AR.2, uba-1, mex-5, larp-1, max-2, zyg-9, dip-2, daf-2, unc-26, pis-1, mig-38, scpr-1, rict-1, fnip-2, pod-1, mnk-1, par-4, ubxn-3,
Y56A3A.16, F13B12.6, mbk-2, pad-1, eel-1, snrp-200, phkg-1, cbd-1, gldi-2, gap-3, hrpu-1, lin-36, bris-1, sam-10, sel-8, fzr-1, npp-9, Y50D7A.1, unc-16, lin-23, sax-7, kin-4, gtbp-1, gck-4, ilcr-2,
slmp-1, phkb-1, ing-3, reps-1, sut-2, acs-13, snf-6, taf-6.2, T28B11.1, rabx-5, Y50D7A.8, hpo-11, Y65A5A.2, cpg-1, lin-41, rbc-2, rle-1, rnp-8, Y59A8B.21, spk-1, F45F2.10, sec-16A.1, dhhc-8, rde-12, unc-40,
nos-3, ptc-1, ssl-1, sur-2, psme-4, pup-2, tftc-1, cdc-48.1, zfr-1, pqn-20, egl-27, vps-50, denn-4, bath-40, F56C9.10, gla-3, let-526, Y71G12B.13, unc-34, Y39A1A.22, pdzd-8, dock-11, Y92H12A.5, tcc-1, C32D5.10,
B0511.12, sup-17, ztf-20, sqd-1, let-765, egg-6, Y71F9B.6, mask-1, let-711, laf-1, cmtr-1, dab-1, usp-3, ppm-1.D, lat-1, larp-5, pqn-87, ced-3, T11G6.5, Y57A10A.31, dgk-4, mex-1, M03C11.3, inpp-4B, hrde-1,
cept-2, gls-1, Y41D4B.4, ZK688.5, chc-1, cnk-1, mtm-3, hecd-1, ego-2, vbh-1, hmp-2, mrp-7, egl-4, ama-1, akap-1, wnk-1, T19B4.5, gldi-3, apx-1, dagl-2, rbm-26, fcho-1, mrck-1, npp-14, C10G11.6,
arid-1, ints-1, cgh-1, K10C3.4, rsks-1, Y48G1C.8, npp-12, itsn-1, zfp-1, vab-1, C01F1.6, sqv-5, tol-1, sel-5, pqn-59, tmem-131, pifk-1A, puf-10, cip-2A, M01B12.4, set-16, usp-4, attf-3, lst-6, wve-1

Gene set: regulation of translational initiation (GO:0006446)
